# Swyer James syndrome

Organism: Homo sapiens
Source: Enrichr library Rare Diseases AutoRIF ARCHS4 Predictions
Set type: genes associated with a disease
Resource: https://amp.pharm.mssm.edu/geneshot/

Genes (200):
ACOD1, ADIPOR1, AMPD3, ANKH, ANO6, ANXA11, APOL6, ARHGEF11, ATP11B, BCL3, BMP2K, C1QC, CAMTA2, CARM1, CASP5, CCR5, CCRL2, CD274, CD2AP, CD40, CD68, CHCHD10, CHMP4B, CMPK1, CMTR1,
CNOT1, CREG1, CRYBG1, CTSZ, CYTH1, DCAF6, DDX60L, DHX58, DMXL1, DNM2, DOCK2, DUSP5, ECPAS, EFCAB14, EFR3A, EHBP1L1, EHD1, ELK4, ELOVL7, EMILIN2, ENDOD1, EPB41, EPOP, ERAP1, ERBIN,
ETS1, FAM120A, FAM53B, FBRS, FCAMR, FCGR2B, FFAR3, FOLR2, FOXO4, FTL, GAK, GBP2, GCH1, GRAMD1A, GVINP1, HIVEP2, ICAM1, IFIH1, IGF2R, IL10RA, IL15RA, IL1RN, IL27, IL4R, ILRUN,
IQGAP1, IRF8, JAK2, KAT2B, KDM7A, KIAA0040, LGMN, LILRB2, LILRB4, LNPEP, MAFG, MAN2B1, MAPKAPK2, MARCHF8, MBD2, MBNL1, MFN2, MMP19, MOB3C, MPP1, MTPN, MYCBP2, MYO9B, NBR1, NCOA4,
NEURL3, NFKB1, NFKB2, NINJ1, NIPAL4, NLRC5, NPL, OASL, OGDH, OGFR, OPTN, PARP12, PARP14, PCGF5, PCNX1, PDCD6IP, PFKFB3, PI4K2B, PICALM, PIK3R5, PIM1, PIM3, PLEKHA2, PLEKHM2, PPM1A,
PPP3R1, PRKCB, PSAP, PTP4A2, PTPN1, PTPRJ, RAP1A, RAPGEF1, RASL11A, RBL2, RELB, RIOK3, RIPK1, RNASE1, RNF169, RNF19B, RNF213, SAMD9, SBNO2, SENP3, SIGLEC1, SLAMF1, SLAMF7, SLC15A3, SLC2A6,
SLFN5, SLK, SMCR8, SNX9, SOCS1, SOCS3, SOD2, SP1, SPG11, SPSB1, SQOR, STK24, STK40, STRN, TATDN2, TEP1, TICAM1, TLN1, TMBIM1, TMEM63B, TNF, TNFAIP8, TNFRSF1B, TNFSF9, TNIP1,
TPCN1, TRAF1, TRANK1, TRAPPC10, TRIM25, TRIP10, TRIP12, TSPAN33, UBE2M, UBE3C, UHMK1, UNC93B1, USP12, USP24, USP25, UTRN, VPS13C, VPS13D, VWA8, WDR26, WI2-1896O14.1, WNK1, ZC3H12A, ZFYVE28, ZNRF2
